BHLHE40_MEL cell line_mm9_1
Mus musculus (genes given as human orthologs), Harmonizome dataset ENCODE Transcription Factor Binding Site Profiles

Set type: transcription factor binding site profile
Association: gene-transcription factor binding site profile associations by binding of transcription factor near transcription start site of gene in cell line
Measurement: transcription factor DNA-binding by ChIP-seq

Genes (2025):
AARS1, AATF, ABCA2, ABCC10, ABCC4, ABCG4, ABHD16A, ABHD2, ABI1, ABL2, ABRACL, ACD, ACER3, ACOT2, ACOX1, ACSF2, ACSL1, ACSM5, ACTA2, ACVR1B, ACYP1, ADAMTS3, ADAMTS6, ADAMTSL5, ADCK5,
ADGRE4P, ADGRE5, ADH5, ADISSP, ADNP, AFF1, AFF4, AFG2A, AFG2B, AGK, AGO2, AGO3, AGPAT5, AGR2, AGTPBP1, AHCYL2, AIF1, AIFM1, AIFM2, AIP, AIRN, AK8, AKR1B1, ALDH1L2, ALDH3A2,
ALDH9A1, ALDOA, ALG1, ALKBH5, ALKBH7, ALMS1, ALPL, AMDHD1, AMDHD2, AMER1, AMH, AMIGO1, ANAPC13, ANKRA2, ANKRD10, ANKRD12, ANKRD2, ANKRD28, ANKRD52, ANP32B, ANXA11, ANXA5, AP1AR, AP1G1, APBA3,
APLP2, APOBEC3B, APOBR, APPL2, ARFGEF2, ARHGAP1, ARHGAP12, ARHGAP17, ARHGAP26, ARHGAP30, ARHGAP35, ARHGAP39, ARHGAP45, ARHGEF4, ARHGEF9, ARID1B, ARL1, ARL14EPL, ARL2, ARL4A, ARL5B, ARL8A, ARMCX1, ARMCX3, ARSA,
ART1, ART4, ART5, ASAH1, ASAP3, ASB1, ASIC4, ASNS, ASPSCR1, ASXL2, ATAT1, ATF1, ATF3, ATF4, ATF7IP, ATG10, ATG101, ATG13, ATG2B, ATG3, ATL1, ATL2, ATOSB, ATP11B, ATP2B1,
ATP2C1, ATP5MC3, ATP5MK, ATP6AP2, ATP6V0A1, ATP6V0B, ATP6V0C, ATP6V0D1, ATP6V0E1, ATP6V1A, ATP6V1B2, ATP6V1C1, ATP6V1E1, ATP6V1E2, ATP6V1G2, ATP6V1H, ATP7A, ATPAF2, ATRX, ATXN2, ATXN3, AURKA, AVPI1, AZIN1, B3GAT3,
B3GNT6, B9D1, BABAM2, BACH1, BAG5, BAHCC1, BAHD1, BAP1, BATF2, BAX, BAZ1A, BAZ1B, BAZ2B, BBC3, BCAS2, BCAT2, BCL11A, BCL2L11, BEX3, BEX4, BFAR, BHLHE40, BMERB1, BMI1, BMP2K,
BNIP1, BNIP3, BNIP5, BPGM, BPTF, BRD2, BRD4, BRD7, BRPF1, BRPF3, BSDC1, BSG, BTAF1, BTBD7, BTBD9, BTNL10P, BZW1, C11orf24, C12orf56, C19orf44, C19orf53, C1orf146, C1orf174, C1orf198, C1orf21,
C1orf52, C1orf74, C1QBP, C1QTNF6, C1RL, C2orf81, C4orf17, C6orf136, C6orf141, C6orf47, C8orf82, CA14, CA9, CACNA1F, CACUL1, CACYBP, CALM2, CALR, CALR3, CAMK1D, CAMK2G, CAMKK1, CANX, CAPG, CAPN15,
CAPRIN2, CARHSP1, CASC3, CAT, CATSPERD, CBARP, CBL, CBS, CBX6, CC2D1B, CCDC126, CCDC159, CCDC22, CCDC38, CCDC63, CCDC9B, CCND2, CCND3, CCNDBP1, CCNG2, CCNH, CCNO, CCNYL1, CCR7, CD151,
CD164, CD226, CD24, CD320, CD74, CD81, CD99L2, CDA, CDC37L1, CDC42EP3, CDC42SE2, CDH15, CDH24, CDK20, CDK4, CDK5R1, CDK5RAP3, CDK7, CDKN1B, CEBPB, CECR2, CENPH, CENPO, CENPP, CEP120,
CEP350, CEP43, CEP44, CEP57, CEP63, CEP70, CEP95, CERS1, CERS2, CETN3, CFAP119, CFAP20, CFI, CHAC1, CHD1L, CHD3, CHEK1, CHID1, CHKB, CHLSN, CHST11, CHTF8, CIAO2A, CIART, CIB1,
CIMIP2C, CISD2, CITED2, CITED4, CKS2, CLCA4, CLCN2, CLCN3, CLCN6, CLCN7, CLDN9, CLEC10A, CLIC1, CLK3, CLK4, CLN3, CLOCK, CLPP, CLTC, CLYBL, CMAS, CMSS1, CMTM1, CMTM3, CMTM6,
CNBD2, CNDP2, CNIH2, CNIH4, CNMD, CNNM2, CNOT8, CNPPD1, CNPY2, CNPY3, COA7, COA8, COIL, COL5A3, COMMD3, COMMD7, COMMD8, COMTD1, COPE, COPRS, COQ5, COQ8A, COQ8B, CORO1B, COXFA4L2,
CPEB2, CPEB4, CPNE3, CPOX, CPQ, CPT1A, CPT1B, CRAMP1, CRAT, CRB1, CRB3, CREBRF, CREG1, CRISP1, CRLF3, CRPPA, CRY2, CRYBA4, CRYZL1, CSE1L, CSF2, CSK, CST3, CST7, CSTB,
CSTF1, CSTF2, CTDSP1, CTDSPL, CTH, CTNNA3, CTSA, CTSB, CTSD, CTSE, CTSL, CTU2, CUEDC1, CUL5, CUTA, CWC27, CXCL5, CXCR3, CXXC1, CYB561, CYB5B, CYP21A2, CYP2U1, CYP4F2, CYRIB,
CYSRT1, DAP3, DAZAP1, DAZAP2, DBF4, DBP, DCAF11, DCAF4, DCAKD, DCLRE1C, DDAH2, DDN, DDR1, DDT, DDX11, DDX18, DDX19B, DDX39A, DDX3X, DDX49, DDX5, DDX55, DEDD2, DEFB119, DEGS1,
DENND1C, DENND6A, DEPDC1B, DGAT2, DHODH, DHPS, DHRS7, DHX16, DHX33, DHX40, DIABLO, DIP2B, DISP2, DLEU2, DLG4, DLL4, DLX1, DMWD, DNAAF1, DNAJB11, DNAJB2, DNAJB4, DNAJC1, DNAJC13, DNAJC16,
DNASE2, DNMT3B, DNPH1, DNTT, DOCK4, DOHH, DOLK, DOP1B, DOT1L, DPH1, DPM2, DPY19L3, DQX1, DRC3, DRC7, DSN1, DTD1, DTNBP1, DTYMK, DUS3L, DUSP1, DUSP2, DUSP28, DUSP7, DVL2,
DYNLL1, DYNLT2B, DYRK1A, DYRK3, E2F1, E2F3, E2F5, EAF1, EDA, EEA1, EEF1D, EEF2, EEF2K, EGLN2, EHF, EHMT2, EID1, EIF1, EIF1B, EIF2B5, EIF4A1, EIF4EBP1, EIF4EBP2, EIF4EBP3, EIF4G1,
EIF5A, EIF5A2, EIF6, ELF4, ELK1, ELOVL1, ELOVL3, ELOVL5, ELOVL7, ELP2, EMC1, EMC10, EME1, EME2, EMILIN2, EML3, EML4, ENDOD1, ENO1, ENO2, ENPP5, ENTREP1, ENTREP3, EPB41, EPB41L2,
EPN1, EPN2, EPOR, EPS15L1, ERCC6L, ERF, ERGIC1, ERH, ERLIN1, ERN1, ERV3-1, ETFBKMT, EXOSC7, EXT2, EXTL2, EXTL3, EZH1, EZR, F2, FAABTP, FAAH, FADS3, FAF1, FAHD1, FAM13B,
FAM156A, FAM168B, FAM174C, FAM20B, FAM216A, FAM234B, FAM50A, FAM53B, FAM76B, FAM78A, FAM8A1, FAM91A1, FANCB, FARS2, FASTKD3, FBF1, FBXL20, FBXO10, FBXO16, FBXO3, FBXO30, FBXO33, FBXO8, FCRL1, FDX2,
FDXR, FEM1B, FER, FERRY3, FGD6, FKBP1A, FKBP4, FLCN, FLI1, FLII, FLOT1, FN3K, FNDC5, FNDC9, FNIP1, FOCAD, FOSB, FOXN2, FOXO3, FOXRED2, FRMD6, FTH1, FTL, FUBP1, FUBP3,
FUT7, FYB1, GAA, GABBR1, GADD45A, GADD45B, GADD45G, GAL3ST2, GALK1, GALR3, GALT, GAMT, GAPDH, GARIN2, GARIN5A, GASK1B, GATA1, GBA2, GBP6, GBP7, GCAT, GCH1, GDF1, GDF3, GDF9,
GDPD5, GDPGP1, GEMIN7, GEMIN8, GET3, GET4, GGA2, GGN, GGNBP1, GGTA1P, GID4, GIGYF2, GIPR, GLA, GLMP, GLO1, GLRX2, GLTPD2, GLYCTK, GLYR1, GMEB1, GMFB, GNA13, GNB1, GNG2,
GNL1, GNL3, GNPTAB, GNPTG, GNS, GPALPP1, GPKOW, GPN3, GPR146, GPR180, GPR34, GPR82, GPT, GRB2, GRM4, GRM6, GRPEL2, GSE1, GSKIP, GSN, GSR, GSS, GSTM1, GTF2A1, GTF2F1,
GTF2H1, GTF2H5, GTF2IRD1, GTF2IRD2, GTPBP1, GUCD1, GUSB, GYPC, H1-8, H2AZ1, H4C11, HACD1, HACD3, HACL2, HAGH, HAPSTR1, HARBI1, HAT1, HAVCR2, HBP1, HBQ1, HCFC1R1, HCFC2, HDAC2, HDAC5,
HDAC6, HDGF, HECA, HECTD4, HELQ, HES1, HEXA, HEY1, HGH1, HIC2, HID1, HIF1A, HIVEP1, HK2, HLA-A, HLA-DMA, HLA-DMB, HLA-G, HLF, HLX, HMBOX1, HMG20B, HMGA1, HMGN2, HNMT,
HNRNPH2, HNRNPK, HNRNPM, HOGA1, HOOK2, HOXD1, HPS3, HPS5, HRH2, HS1BP3, HSD17B11, HSDL1, HSF2, HSP90AB1, HSPA4, HSPBAP1, HSPH1, HYLS1, IBA57, ICAM2, ICAM4, ICAM5, ID3, IDNK, IDUA,
IER3, IFNAR1, IFRD2, IGF1R, IGF2R, IGFBP4, IL1R1, IL1R2, IL27RA, IL3RA, IL4, IL6R, IL6ST, IL9R, ILF3, ILKAP, ILRUN, IMMT, IMPACT, IMPDH1, ING5, INO80, INSIG1, INTS6L, INTS9,
IP6K1, IPO4, IRAK1BP1, IRGC, IRS2, ISCA1, ISG15, ITCH, ITGA4, ITM2A, ITM2C, ITPR3, ITPRID2, ITSN1, IZUMO4, JADE1, JADE2, JAGN1, JARID2, JHY, JMY, JPX, JTB, KANSL1L, KAT14,
KAT2B, KAT5, KAT6A, KAT6B, KBTBD2, KCNK4, KCNN4, KCTD11, KCTD20, KCTD5, KCTD6, KDM2A, KDM2B, KDM3B, KDM4B, KDM5C, KDM6B, KDSR, KHDRBS1, KHK, KIAA0513, KIAA0586, KIDINS220, KIF17, KIF21B,
KIFC1, KLC4, KLF10, KLF11, KLF16, KLHDC3, KLHL17, KLHL2, KLHL22, KLHL42, KLHL6, KLHL8, KLRA1P, KMT2C, KRTAP8-1, KYAT1, L3MBTL2, LACTB2, LAMA5, LAMC1, LAMP1, LAMTOR1, LAMTOR5, LAP3, LAPTM4A,
LAPTM5, LARP1, LARP1B, LATS2, LBR, LCMT2, LCORL, LCP2, LCT, LDHAL6B, LDLRAP1, LEFTY1, LEMD2, LEPROTL1, LGALS1, LGALS8, LGALS9, LGR4, LIN54, LIPE, LIPT1, LMBR1L, LMBRD1, LMOD3, LONP1,
LPCAT1, LPCAT4, LPIN2, LRIG2, LRMDA, LRP4, LRPPRC, LRRC1, LRRC10, LRRC10B, LRRC24, LRRC3, LRRC39, LRRC58, LRRC59, LRRC73, LRRC8E, LRRN3, LRTOMT, LSM14B, LSS, LST1, LTAP1, LTB, LTBR,
LY6G6F, LY96, LYRM4, LYSMD1, LZTS2, MACROD1, MAFF, MAFK, MAGT1, MAN2B1, MANBAL, MAP1S, MAP2K3, MAP3K1, MAP4K3, MAP4K5, MAP7, MAPK6, MAPK8, MAPKAPK3, MARCHF8, MARCHF9, MARCKSL1, MARF1, MARVELD3,
MAT2B, MATR3, MBLAC1, MBTD1, MBTPS2, MCCC1, MCCC2, MCOLN1, MCPH1, MCRIP2, MDN1, ME2, MEA1, MED13L, MED17, MED4, MEF2A, MEIG1, MEIOB, MEIS1, MEMO1, MEPCE, METTL14, METTL21A, METTL27,
METTL5, METTL6, MEX3D, MFSD1, MGA, MGARP, MGAT1, MGRN1, MIA2, MICAL3, MICALL1, MICOS10, MICOS13, MICU1, MIDN, MIEF2, MIEN1, MIIP, MIMS1, MIP, MIR143, MIR145, MIR148A, MIR30B, MIR484,
MIR499A, MIR5100, MLLT1, MLLT3, MLLT6, MLX, MMP11, MMP17, MMP27, MMS19, MNT, MOB3A, MORC2, MORF4L2, MOSPD1, MOSPD2, MOSPD3, MPHOSPH9, MPLKIP, MPP3, MPST, MPV17, MPZL2, MRPL2, MRPL23,
MRPL27, MRPL28, MRPL36, MRPL54, MRPS18C, MRPS34, MRTFA, MRTO4, MSANTD2, MSI2, MST1R, MTARC2, MTERF1, MTHFR, MTMR12, MTMR14, MTMR3, MTRES1, MTRFR, MTRR, MTTP, MTX3, MX2, MXD1, MXD3,
MYCBP, MYCT1, MYDGF, MYL12A, MYLIP, MYO1C, MYO9A, N4BP3, NAA30, NAA40, NAA50, NAF1, NAGK, NAMPT, NANP, NAPA, NARF, NAT10, NATD1, NBN, NCKAP1, NCKAP5L, NDEL1, NDFIP1, NDRG1,
NDRG2, NDST2, NDST3, NDUFA1, NDUFA7, NDUFAF4, NDUFV2, NEAT1, NEK2, NEK6, NELFB, NEU1, NEURL1B, NEURL2, NEURL3, NEUROG2, NF1, NFAM1, NFATC3, NFE2L2, NFIX, NFKB2, NFKBIE, NFKBIL1, NFX1,
NHLRC4, NIN, NINJ1, NKAPL, NMD3, NME3, NME4, NMNAT3, NNT, NOC3L, NOCT, NOL8, NOP2, NOP53, NOPCHAP1, NPTN, NR1D1, NR1D2, NR5A2, NR6A1, NRBF2, NRM, NSF, NSMCE2, NSUN6,
NT5C, NT5DC3, NTF4, NTMT1, NTN3, NTN4, NTPCR, NUBP2, NUCB1, NUCLEOLIN, NUDT19, NUDT6, NUDT9, NUFIP1, NUMA1, NUP188, NUP205, NUP35, NUP50, NUP88, NUP98, NUTF2, NXPE4, OAZ1, OBI1,
OCRL, OGDHL, OGT, OPN5, OR4E2, ORAI2, ORMDL3, OSBP2, OSBPL1A, OSER1, OTUD6B, OTUD7B, OXSR1, OXT, P2RX4, PACS1, PADI3, PAK1IP1, PAK4, PAN3, PARD6A, PARD6B, PARL, PARP1, PARP4,
PARP6, PARVB, PATZ1, PAWR, PBLD, PBRM1, PBX2, PC, PCBP1, PCDH20, PCED1A, PCP4L1, PCYOX1L, PDCD11, PDCD2, PDCD4, PDCD6IP, PDE4A, PDE6A, PDHB, PDILT, PDK1, PDP2, PDPR, PDSS1,
PDXK, PEPD, PER1, PER2, PES1, PET117, PEX13, PEX14, PEX6, PF4, PFKM, PFN1, PFN2, PFN3, PGBD5, PGK1, PGM2L1, PHACTR3, PHB1, PHC1, PHC3, PHETA2, PHF13, PHF7, PHGDH,
PHGR1, PHLPP1, PHOSPHO1, PI16, PI4K2A, PIAS2, PIAS4, PICALM, PIEZO1, PIGQ, PIGZ, PIK3IP1, PIK3R3, PIK3R5, PIK3R6, PIM1, PIM3, PIMREG, PIP4K2A, PIP4P1, PIP4P2, PIP5K1C, PITX3, PJA2, PKD2L2,
PKM, PKN1, PKN2, PKP2, PLA2G10, PLA2G12A, PLA2G15, PLAT, PLCL2, PLD6, PLEC, PLEKHA4, PLEKHG3, PLEKHO1, PLGRKT, PLIN3, PLPBP, PLPP1, PLSCR5, PMM1, PNN, POGLUT1, POGLUT3, POLA2, POLH,
POLR2G, POLR2H, POLR2L, POLR3A, POLR3C, POU2F1, PPARA, PPARGC1B, PPIA, PPM1A, PPP1R14A, PPP1R14B, PPP1R15A, PPP1R18, PPP1R1B, PPP1R26, PPP1R37, PPP1R3F, PPP1R9B, PPP2R2A, PPP2R5C, PPT2, PPY, PRDM4, PRDM9,
PRDX5, PRDX6, PRELID1, PRELID2, PRELID3A, PREP, PRG4, PRKCE, PRKD3, PRMT2IP, PROSER2, PRPF3, PRPSAP1, PRR3, PRRC2C, PRRG1, PRRT1, PRSS41, PRSS50, PRXL2A, PRXL2C, PSMB1, PSMB8, PSME3, PTEN,
PTGES3, PTMA, PTMS, PTOV1, PTP4A1, PTPA, PTPN2, PTPN7, PTPRCAP, PTPRS, PTPRU, PTPRVP, PTRHD1, PUS10, PUS7, QKI, QRICH1, QSER1, QSOX2, QTRT1, RAB20, RAB21, RAB22A, RAB24, RAB25,
RAB29, RAB31, RAB34, RAB35, RAB3GAP2, RAB3IL1, RAB4A, RAB5A, RAB5IF, RAB9A, RABEP1, RABEPK, RABGAP1L, RABGEF1, RAD50, RAD51AP1, RAD51B, RAD9A, RALB, RALBP1, RALGDS, RAMP1, RAP1GDS1, RAP2C, RARA,
RASA2, RASAL1, RASGRP4, RASIP1, RASL11B, RASSF3, RASSF5, RB1, RBBP4, RBBP6, RBCK1, RBKS, RBM11, RBM15B, RBM38, RBP1, RBP2, RCAN3, RCBTB1, RCHY1, RCL1, RELB, REM2, RENBP, REST,
RETREG2, REV1, REV3L, REXO2, RFC1, RFTN1, RFX2, RFX5, RGP1, RGS18, RHEBL1, RHOA, RHOBTB2, RHOG, RHOQ, RHPN2, RIC1, RIMOC1, RIPK3, RIPOR3, RIPPLY1, RMC1, RMDN3, RMI1, RMND5A,
RMND5B, RNASEK, RNASEL, RNF115, RNF130, RNF138, RNF146, RNF166, RNF17, RNF185, RNF186, RNF208, RNF34, RNF40, RNF41, RNFT2, RNMT, ROM1, RPA1, RPAIN, RPL10A, RPL14, RPL34, RPL35, RPL36,
RPLP1, RPP21, RPP25, RPP30, RPS11, RPS20, RPS21, RPS26, RPS28, RPS6KA2, RPS6KA4, RRAGC, RRBP1, RREB1, RRN3, RSAD1, RTF2, RTN4, RTP4, RUFY1, RUSC2, RXRB, S100A11, S100A6, SACK1G,
SAE1, SAMD1, SAMHD1, SAMSN1, SAPCD1, SARS1, SBF2, SBNO1, SCAF11, SCAF8, SCAMP3, SCAND1, SCAP, SCD5, SCNM1, SCO2, SCPEP1, SDAD1, SDC1, SDC3, SDE2, SEC14L2, SEC14L5, SEC24A, SEC62,
SELENBP1, SELENOH, SELENOW, SELPLG, SEMA6B, SENP1, SENP3, SENP5, SENP8, SEPHS2, SEPTIN11, SEPTIN4, SEPTIN8, SERAC1, SERBP1, SERF2, SERTAD2, SETD1A, SETD6, SETX, SF3B4, SFMBT1, SFSWAP, SGIP1, SGO1,
SGPP1, SGSH, SGTA, SH2D5, SH3TC2, SHCBP1L, SHKBP1, SHMT1, SHROOM1, SIK1, SIK3, SIL1, SIMC1, SIRT1, SIVA1, SIX2, SKIC8, SLAIN2, SLAMF9, SLC16A1, SLC16A13, SLC17A4, SLC17A5, SLC17A7, SLC18A1,
SLC18A2, SLC22A23, SLC22A3, SLC22A4, SLC25A1, SLC25A14, SLC25A15, SLC25A23, SLC25A26, SLC25A33, SLC25A36, SLC25A37, SLC25A39, SLC25A4, SLC25A40, SLC25A46, SLC25A51, SLC26A11, SLC29A1, SLC2A3, SLC2A6, SLC30A10, SLC30A5, SLC30A7, SLC34A3,
SLC35A5, SLC35B4, SLC35F5, SLC35H1, SLC36A1, SLC37A2, SLC37A3, SLC38A2, SLC38A6, SLC39A11, SLC39A6, SLC39A7, SLC39A9, SLC41A1, SLC43A1, SLC49A4, SLC4A2, SLC51B, SLC52A3, SLC61A1, SLC68A1, SLC6A9, SLC75A1, SLC7A1, SLC7A11,
SLC7A3, SLC7A5, SLC9A1, SLCO4C1, SLF2, SLFN14, SLMAP, SMAD5, SMAD7, SMAGP, SMARCE1, SMCO1, SMCR8, SMG1, SMG6, SMIM14, SMIM8, SMYD3, SMYD4, SNAPC4, SNAPIN, SNN, SNORA70, SNORD34, SNORD35A,
SNORD35B, SNORD47, SNRK, SNRNP35, SNRPD3, SNTB2, SNX1, SNX2, SNX8, SNX9, SOAT1, SOCS2, SOCS5, SOD2, SORD, SOS1, SPAST, SPCS3, SPG11, SPG21, SPHK1, SPI1, SPMAP2, SPMIP4, SPNS2,
SPNS3, SPOP, SPPL3, SPRED1, SPRED3, SPRING1, SPRY4, SPRYD3, SPSB2, SPSB3, SRBD1, SRD5A3, SREK1IP1, SRFBP1, SRR, SS18L2, ST3GAL5, ST6GALNAC3, ST7, ST8SIA4, STAM, STARD4, STAT5B, STAT6, STC2,
STEEP1, STK10, STK17B, STK26, STK40, STMN1, STUB1, STX18, STX1A, STX4, STX6, STYX, SUB1, SUGCT, SUGT1, SUMF1, SUMO1, SUN2, SUPT16H, SURF1, SURF2, SUSD6, SUV39H2, SV2A, SYAP1,
SYCE2, SYDE2, SYNGR1, SYNJ1, SYNRG, SYPL1, SYT14, TAAR9, TADA1, TADA2A, TAF2, TAF4B, TAF6L, TAF8, TAGAP, TAPBP, TATDN2, TBC1D13, TBC1D15, TBC1D20, TBC1D22B, TBC1D24, TBC1D25, TBC1D5, TBCC,
TBCCD1, TBCEL, TBK1, TBKBP1, TBL1X, TBL1XR1, TBL2, TBL3, TBX4, TBXT, TCAM1P, TCEAL8, TCEAL9, TCF3, TCN2, TCOF1, TCP11L2, TCTA, TDRD5, TDRD9, TEDC2, TEF, TELO2, TEN1, TESK2,
TESMIN, TEX10, TEX264, TFAP4, TFE3, TFEB, TFG, TFIP11, TFR2, TGIF1, TGM1, TGOLN2, THAP6, THOC6, THRA, THUMPD2, TIAM1, TIGAR, TIGD5, TIMD4, TIMM22, TIMM9, TINAGL1, TIPARP, TJP3,
TLE1, TLE3, TLE4, TLE5, TLE6, TMC6, TMC8, TMED2, TMED8, TMEM100, TMEM123, TMEM126A, TMEM126B, TMEM131L, TMEM134, TMEM144, TMEM147, TMEM185B, TMEM192, TMEM205, TMEM217, TMEM25, TMEM266, TMEM33, TMEM38B,
TMEM42, TMEM50B, TMEM82, TMEM86A, TMEM86B, TMEM95, TMEM97, TMOD3, TMPRSS9, TMUB1, TNF, TNFAIP3, TNFRSF10B, TNFRSF1A, TNIK, TNIP3, TNK2, TNKS, TNPO1, TNPO2, TNRC6C, TOM1L2, TOMM20, TOMM6, TOP3A,
TOPORS, TOR1AIP1, TOR1AIP2, TP53INP1, TPI1, TPP1, TPP2, TPT1, TRAF5, TRAPPC10, TRAPPC5, TRAPPC8, TREML2, TRERF1, TRIM25, TRIM26, TRIM3, TRIM32, TRIM44, TRIM5, TRIM65, TRIM8, TRIOBP, TRIR, TRMT10A,
TRMT11, TRMT112, TRMT2B, TRMT5, TRNP1, TRPM7, TSC1, TSLIG1, TSN, TSPAN12, TSPAN13, TSPAN4, TSPO2, TSPYL1, TSPYL2, TSPYL3, TSR3, TST, TTC17, TTC39A, TTC39B, TTLL1, TTLL12, TTLL4, TUBB,
TUG1, TULP4, TWSG1, TXK, U2SURP, UAP1, UAP1L1, UBALD1, UBAP2L, UBB, UBE2B, UBE2E3, UBE2G1, UBE2I, UBE2L6, UBE2Q1, UBE2Q2, UBE4B, UBN1, UBR5, UBTD1, UBTD2, UBXN11, UBXN4, UBXN6,
UGCG, UGT1A6, UNC13A, UNC93B1, UNKL, UQCC2, UQCC3, UQCC4, UQCC5, UQCC6, UQCRQ, URGCP, URI1, USF1, USP12, USP28, USP31, USP33, USP36, USP4, USP49, USP53, USP6NL, USP9X, UTP14A,
UTP15, UTP18, UTP23, UTP4, UVRAG, VAC14, VAPA, VAPB, VARS1, VASH2, VAT1, VDAC2, VEGFA, VEGFB, VEZT, VGF, VILL, VMA21, VPS11, VPS16, VPS26A, VPS26C, VPS33A, VPS37B, VPS8,
VSIR, VTI1B, WAPL, WASHC1, WASHC4, WASHC5, WBP2, WDCP, WDR26, WDR38, WDR4, WDR54, WDR70, WDR74, WDR81, WEE1, WIPF2, WNK4, WSB1, WTAP, WWP2, XKR9, XPO1, XPO5, XPO7,
XPOT, XRCC3, XXYLT1, YDJC, YEATS2, YJU2, YPEL1, YPEL2, YPEL5, YRDC, YWHAQ, YY1, ZBED6, ZBTB11, ZBTB12, ZBTB21, ZBTB42, ZBTB7A, ZBTB7B, ZBTB9, ZC2HC1C, ZC3H11A, ZC3H8, ZCWPW1, ZDHHC14,
ZDHHC2, ZDHHC23, ZDHHC3, ZDHHC8, ZEB2, ZER1, ZFAND3, ZFAT, ZFP30, ZFP36L1, ZFP36L2, ZFP62, ZFP91, ZFR2, ZFYVE21, ZFYVE26, ZIC5, ZMYND19, ZNF213, ZNF217, ZNF219, ZNF263, ZNF275, ZNF277, ZNF292,
ZNF367, ZNF394, ZNF408, ZNF48, ZNF507, ZNF526, ZNF608, ZNF609, ZNF623, ZNF655, ZNF717, ZNF729, ZNF740, ZNF764, ZNF768, ZNF799, ZNF821, ZNHIT6, ZNRF2, ZNRF3, ZPBP, ZRANB2, ZRSR2, ZSWIM8, ZZZ3
